Organism: Homo sapiens
Source: Comparative Toxicogenomics Database

Marker or mechanism genes (3):
- AQP2 (aquaporin 2): PMID 16121255, 18653713, 18854434, 20374732
- PRKCA (protein kinase C alpha): PMID 25006961
- AVPR2 (arginine vasopressin receptor 2): PMID 12414899, 14998935, 19703807, 19729836, 20374732

Therapeutic target genes (1):
- AQP2 (aquaporin 2): PMID 16121255, 18653713, 18854434, 20374732

Disease: Diabetes Insipidus, Nephrogenic
Identifier: MESH:D018500
